# specific granule

Organism: Homo sapiens
Source: Harmonizome dataset GO Cellular Component Annotations 2015
Set type: cellular component

Granule with a membranous, tubular internal structure, found primarily in mature neutrophil cells. Most are released into the extracellular fluid. Specific granules contain lactoferrin, lysozyme, vitamin B12 binding protein and elastase. (Gene Ontology, GO_0042581)

Genes (13):
ADAM8, ANXA11, ANXA3, CAMP, CLCN3, CRISP3, LTF, OLFM4, SNAP23, STX3, STX4, STXBP2, STXBP3

Link: http://amigo.geneontology.org/amigo/term/GO:0042581
